# griseofulvin

Organism: Homo sapiens
Source: DSigDB
Evidence: PubChem bioassay activity

Targets (12):
- CYP3A4 (cytochrome P450 family 3 subfamily A member 4): Potency 15.8489 uM
- CYP19A1 (cytochrome P450 family 19 subfamily A member 1)
- NR1H4 (nuclear receptor subfamily 1 group H member 4)
- VDR (vitamin D receptor)
- TDP1 (tyrosyl-DNA phosphodiesterase 1): Potency 16.7889 uM
- PPARD (peroxisome proliferator activated receptor delta)
- ESR1 (estrogen receptor 1): Potency 5.4471 uM; Potency 6.9167 uM; Ratio Potency (uM) 8.01052 uM; Ratio Potency (uM) 8.70756 uM
- PPARG (peroxisome proliferator activated receptor gamma): Potency 19.4938 uM; Ratio Potency (uM) 41.6387 uM; Potency 48.5471 uM
- NAE1 (NEDD8 activating enzyme E1 subunit 1)
- AR (androgen receptor): Potency 6.9167 uM; Potency 7.6942 uM; Ratio Potency (uM) 8.70756 uM; Ratio Potency (uM) 9.14458 uM
- UBE2M (ubiquitin conjugating enzyme E2 M)
- ITGA4 (integrin subunit alpha 4)
